Gene list: interphase
Species: Homo sapiens
Database: Harmonizome dataset GeneRIF Biological Term Annotations
Description: The cell cycle phase following cytokinesis which begins with G1 phase, proceeds through S phase and G2 phase and ends when prophase of meiosis or mitosis begins. During interphase the cell readies itself for meiosis or mitosis and the replication of its DNA occurs. (Gene Ontology, GO_0051325)
Set type: biological term
Association: gene-biological term associations from literature-supported statements describing functions of genes
Measurement: association by literature curation

Genes (116):
APP, ATF4, ATM, AURKA, AURKB, BANF1, BCR, BMI1, BRD4, BUB1, BUB1B, CBX5, CD177, CD24, CDC20, CDC25A, CDC25B, CDC25C, CDK1, CDK2, CDK5, CDKN2A, CENPF, CENPW, CEP250,
CEP68, CHEK1, CKAP4, CNTLN, CNTRL, DDB1, DIXDC1, DYNC1H1, DYRK1A, ECT2, EGFR, EMD, ESPL1, FAM110B, FBXL7, GOLGA2, H1-5, HSP90AA1, HSPA5, HSPA9, HTRA2, IKBKG, INCENP, KIF11, KIF4A,
LMNA, LMNB1, MAP2K1, MAPK1, MAPK3, MAU2, MLH1, MSH6, MYC, MZT2A, NEK2, NEK9, NF1, NFAT5, NIN, NPM1, NR1I2, NUMA1, NUP107, NUP160, NUP62, NUP98, NUSAP1, PCNT, PLK1,
PML, POM121, POT1, PPP1CA, PPP1CB, PPP1CC, PPP1R10, PRPF19, PTK2, RAB11FIP3, RAD21, RCC2, RIF1, RPTOR, SEC24C, SEH1L, SEPTIN12, SGO1, SIRT2, SMC1A, SP1, SP100, SRSF1, SRSF3, SUMO1,
SUN1, TAOK1, TBPL1, TOP2A, TOP2B, TOX4, TP53, TPX2, TSPY1, TTK, TTN, TUBB3, TUBG1, WDR82, XRCC4, ZNF397
